Organism: Drosophila melanogaster
Source: Gene Ontology annotations
Aspect: biological process
Evidence codes: IBA biological aspect of ancestor; IEA electronic annotation; IMP mutant phenotype

Genes annotated directly (2):
- Odc1 (Ornithine decarboxylase 1): involved in, IMP PMID:34517941; IBA; IEA
- Odc2 (Ornithine decarboxylase 2): involved in, IMP PMID:34517941; IBA; IEA

GO term: putrescine biosynthetic process
The chemical reactions and pathways resulting in the formation of putrescine, 1,4-diaminobutane; putrescine can be synthesized from arginine or ornithine and is the metabolic precursor of spermidine and spermine.
Identifier: GO:0009446
Synonyms: putrescine anabolism; putrescine biosynthesis; putrescine formation; putrescine synthesis
Parent terms: is a polyamine biosynthetic process; is a putrescine metabolic process
